# dopaminergic PAM neuron 1

Organism: Drosophila melanogaster
Source: FlyBase phenotype annotations (phenotypic class, or the anatomical structure affected)

Dopaminergic neuron of the PAM cluster whose axon projects to the gamma lobe slice 5 (Aso et al., 2014). Its dendrites arborize in the superior medial protocerebrum (Aso et al., 2014). There are around 20 neurons of this type in each hemisphere (Aso et al., 2014; Li et al., 2020; Otto et al., 2020). These neurons form the adult fruitless aSP13 lineage clone (Aso et al., 2014; Zhao et al., 2018).

Genes whose perturbation gives this phenotype (1):
- mbt (mushroom bodies tiny): mbt<P1> (larval stage) PMID:34125184

Identifier: FBbt:00111015
Synonyms: adult fruitless aSP13 neuron; DAN-aSP13; PAM-01; PAM-gamma5; PAM01
Parent terms: is a DALcm1 Notch ON hemilineage neuron; is a adult dopaminergic PAM neuron; is a adult fruitless aSP-d neuron
